Organism: Rattus norvegicus
Source: Enrichr library MoTrPAC 2023
Set type: genes responding to endurance training in rat tissues
Resource: https://motrpac-data.org/

Up-regulated or higher (11):
Atf5 Dusp7 Hba-a2 Klf9 Klhl21 Lrrn2 Mast4 Mtus1 Myh9 Nrep Slc4a1

Down-regulated or lower (10):
Adprhl1, Csrp3, Eda2r, Hdac6, Hspb7, Hspb8, LOC108348081, Rara, Rnd1, Tead4

Set: T55-Gastrocnemius Female 1W
